microRNA set: vesicle-mediated cholesterol transport (GO:0090119)
Species: Homo sapiens
Database: miEAA, GO Annotations indirect mature

microRNAs (111):
- hsa-miR-6878-5p
- hsa-miR-6721-5p
- hsa-miR-122-5p
- hsa-miR-4763-3p
- hsa-miR-4514
- hsa-miR-8085
- hsa-miR-4684-3p
- hsa-miR-6516-5p
- hsa-miR-193b-3p
- hsa-miR-4659a-3p
- hsa-miR-3130-3p
- hsa-miR-6887-5p
- hsa-miR-4793-3p
- hsa-miR-6826-3p
- hsa-miR-4659b-3p
- hsa-miR-4436b-3p
- hsa-miR-765
- hsa-miR-5587-3p
- hsa-miR-501-5p
- hsa-miR-4655-5p
- hsa-miR-4798-5p
- hsa-miR-7843-5p
- hsa-miR-101-3p
- hsa-miR-4644
- hsa-miR-185-5p
- hsa-miR-6731-5p
- hsa-miR-548al
- hsa-miR-4731-3p
- hsa-miR-4770
- hsa-miR-2355-5p
- hsa-miR-139-3p
- hsa-miR-583
- hsa-miR-6515-5p
- hsa-miR-3928-3p
- hsa-miR-4443
- hsa-miR-6808-5p
- hsa-miR-1266-3p
- hsa-miR-455-3p
- hsa-miR-614
- hsa-miR-4784
- hsa-miR-6735-5p
- hsa-miR-4445-3p
- hsa-miR-6875-3p
- hsa-miR-367-5p
- hsa-miR-106b-5p
- hsa-miR-4668-3p
- hsa-miR-3915
- hsa-miR-4328
- hsa-miR-20b-5p
- hsa-miR-4707-3p
- hsa-miR-143-3p
- hsa-miR-1267
- hsa-miR-4683
- hsa-miR-7109-5p
- hsa-miR-4707-5p
- hsa-miR-6887-3p
- hsa-miR-5701
- hsa-miR-4307
- hsa-miR-219a-1-3p
- hsa-miR-4525
- hsa-miR-519d-3p
- hsa-miR-766-5p
- hsa-miR-218-5p
- hsa-miR-6763-3p
- hsa-miR-6893-5p
- hsa-miR-425-5p
- hsa-miR-571
- hsa-miR-6743-3p
- hsa-miR-4632-5p
- hsa-miR-1207-5p
- hsa-miR-6894-5p
- hsa-miR-7154-3p
- hsa-miR-3074-5p
- hsa-miR-6778-3p
- hsa-miR-6754-5p
- hsa-miR-6876-5p
- hsa-miR-3150b-3p
- hsa-miR-6770-5p
- hsa-miR-4801
- hsa-miR-4692
- hsa-miR-6088
- hsa-miR-548c-3p
- hsa-miR-4742-5p
- hsa-miR-4306
- hsa-miR-93-5p
- hsa-miR-3179
- hsa-miR-4516
- hsa-miR-20a-5p
- hsa-miR-6795-5p
- hsa-miR-6879-5p
- hsa-miR-7152-5p
- hsa-miR-483-5p
- hsa-miR-6825-5p
- hsa-miR-500a-5p
- hsa-miR-30b-5p
- hsa-miR-940
- hsa-miR-4258
- hsa-miR-3202
- hsa-miR-5703
- hsa-miR-17-5p
- hsa-miR-4441
- hsa-miR-6760-5p
- hsa-miR-6795-3p
- hsa-miR-5010-5p
- hsa-miR-5687
- hsa-miR-4434
- hsa-miR-6841-3p
- hsa-miR-4270
- hsa-miR-7106-5p
- hsa-miR-3154
- hsa-miR-4476
